Organism: Homo sapiens
Source: Harmonizome dataset TargetScan Predicted Nonconserved microRNA Targets
Set type: microRNA
Association: target gene-microRNA associations predicted using nonconserved miRNA seed sequences
Measurement: association by computational motif search

Genes (629):
TRRAP, ZNF3, KCTD7, SORT1, BAZ1A, CAMK2N1, ACSM2B, EGR1, PTGR3, ZNF396, FBXO42, KLHL4, AP1AR, TRIM38, COL11A1, GDPD2, EPHA7, SLC27A2, BMP2K, TAF1C, ZNF780B, H1-0, MOCS2, SPTLC3, ZNF135,
DKK2, NUDT13, GPX7, DGKB, INTS8, MS4A6A, PNRC1, SRP54, TRAPPC6B, SNX31, LTBP1, TIE1, PRAME, CCR2, CALHM5, POMP, DUSP3, TRHR, ENPP3, POU2F1, SH2D4A, DNM1L, SDHAF4, ZNF22, ASIC1,
PIGF, PATE4, DTHD1, ESRP1, CYP2C18, DERA, SHC1, GOLGA6A, ERICH4, GOLGA6B, GOLGA6C, GOLGA6D, PIGY, RGCC, FGF17, OXNAD1, CCRL2, MYOM2, EPHB1, HYAL1, XCL1, CT62, HEXIM1, FKBP15, FHOD3,
SERF2, SLC30A10, PITX2, RXRA, POLR3F, PAX3, TRIB3, STC2, POLR3GL, MRPS11, MAP2K6, FANCD2, RAB11A, MFAP5, RBM39, RAP2A, DDAH1, ATXN10, GRHL2, ZNF506, PLEKHG7, CARD18, ZNF16, SIX1, PRF1,
TMEM39A, HOXB7, B3GNT7, ATM, CCDC68, RP2, LANCL1, STOML3, PRKAG1, PRPF3, ASB4, RIPK1, ADRB1, DCN, CCN1, WNT2, KRT80, CYTH2, SRXN1, RILPL2, TMLHE, MYO15A, ADCY3, SLC31A2, C7orf33,
RAB27B, STMN4, CASQ1, TIMCC, DCUN1D2, ACSM2A, CHFR, SERP1, SUCO, NEK3, CDC14A, TOMM40L, BCL2L15, EPDR1, TMEM243, TECRL, SDHA, HOXA1, MAPK10, SAYSD1, C17orf78, UPRT, INHBA, BTAF1, MATCAP2,
CLEC7A, GAN, KLHL42, NEUROG3, SETD3, KAT5, ERO1B, BRINP1, SLC2A14, AGO1, ZNF71, DSC2, CHTOP, BTBD7, PLCB1, EEF1AKMT3, LONRF1, SLC2A3, CBFA2T3, INSM1, STX5, MYOCD, CSPG4, FCER1G, SRD5A3,
BEND7, CCDC167, INO80, FCRL4, IL20RA, TSN, NR2E3, SKP1, ICE2, DLG3, DTX4, TBC1D26, PDZD7, FOXA2, NECTIN4, WNK3, WDR48, MAP3K5, FAHD2B, CERS1, MAP1A, NKAPD1, SIT1, FAHD2A, APOA5,
C9, ATP11B, CCR5, KBTBD12, BTNL9, PTHLH, SPMIP8, EMX2, BTBD16, TGFB3, LMNA, AHR, STK11IP, ALKBH8, NAA40, SHISA2, CCT5, ATG9A, ACSL3, MTPN, DUSP6, KLHL24, NYX, SENP3, CCDC137,
BET1L, OSBPL10, RAB13, GLYAT, CACNA1H, SIGLEC9, PFN4, ARHGAP10, SPATA2, LRRC32, GPR83, LRRC4, DSG1, KLF17, UACA, MEX3A, TRABD, PRR34, RETSAT, DDTL, ASAP3, EPG5, PTDSS1, ELAC1, RMND5B,
PCDH10, WSCD1, GCH1, VAT1, ATRX, CA5B, SEZ6, ELOVL6, VTA1, TECPR2, PTGES, AP4E1, CHCHD4, NSMCE3, CYP4F3, SMAGP, S1PR1, SLC30A2, BBS12, FLT1, ADGRG6, GABBR1, VPS13C, KIAA1549L, C5,
IL10, MRTFA, PLAAT3, HOXA13, SAGE1, CDK6, TXNDC15, CNNM4, PEBP1, COMT, ZNF185, MEGF8, LRRFIP1, SLCO1B3, FRMD4B, CCDC8, PIRT, RBM15, FCRL6, DTD2, SEPTIN6, ZMYM2, TKTL1, TMEM105, HHAT,
SLC1A1, XPO7, CTNNBIP1, RHAG, TTC38, FFAR4, COQ8A, AKAP5, ICE1, COA5, ACSL1, TFE3, PDLIM5, FAP, MSC, DDX42, UNC13D, ZDHHC16, CLDN1, FCRL5, DNMT3A, WT1, HS1BP3, STPG4, IL38,
RPL22L1, MAGI3, P4HA3, TGFBRAP1, SPRY3, SLA, GTF2H1, ALS2, DIDO1, NIPAL3, KLHDC3, AARS2, ITM2C, KIF1B, KCNJ5-AS1, FLT4, ANKRD6, SNAI2, STN1, MAP2K4, CIAO1, PRAMEF8, SLC25A27, GJC2, NFATC1,
PHOSPHO1, TIGD3, SLC46A3, CNGA2, CD27, SRGAP1, TMED9, SPARC, CGGBP1, PLEKHS1, MELTF, TBCEL, EDEM3, C1orf115, DCAF4L1, BHLHE41, CIMIP2B, GALNT13, GPR6, RCC1, NRP2, RECK, ZDHHC23, TSPYL6, OTOP2,
PIN4, PIF1, PCDHB7, TRAF1, SPATA6L, SERPINA10, BSDC1, WAC, BTNL3, LCT, PPFIA4, LINC02902, ARPP21, ZSWIM4, INMT, TLX2, ICOS, ZSCAN20, RHO, APOBEC4, PPP1R9B, PRAMEF19, LOC100130357, ZWILCH, FBXW11,
RPS23, ENG, PMAIP1, TRIM65, LOC391003, SLC27A6, MYOC, VIT, PCP4L1, UPF1, PRAMEF12, BIRC2, PDK2, SCN7A, KCNIP2, FBXL17, TLR6, CDC42BPA, PRLR, TRAF2, ZBTB46, DPH3, APLN, TLDC2, CD300A,
WRNIP1, ELOVL5, TMPRSS2, ASRGL1, TAS2R5, NUCKS1, KLHL12, SMG7, ADRA1D, TOMM5, CBX1, SEMA4C, TENT4A, LPIN2, HDX, SSTR2, KCNG3, HRH2, PLAU, NRK, PAGR1, CLRN1, IFIT2, GUCA1B, SLC9A8,
SPTBN1, FPGS, L2HGDH, ZNF10, GIPC2, ALDH1A2, GUF1, SNX18, IGF2BP1, CLEC4A, STIP1, SCARB2, LRCH1, ATRN, WASF2, STMN1, SLC39A11, FLAD1, DIP2C, WSB2, TIAL1, PPT1, TMEM71, PTGER3, LOC100132146,
SIM1, NYAP2, WDFY2, ZNF217, BTN1A1, C1orf56, FOXD4L4, RNF157, MCM9, CELF1, NPVF, C11orf21, THBS1, VMA12, LYN, MYO3B, TTC19, PDK4, PHTF2, PRAMEF11, PIK3CD, SNAPIN, ODF4, RBL2, MAP6,
DEPDC1, TEX19, SH3BP5, NDP, ASB1, BLTP3A, PAPLN, RABGAP1, PRAMEF15, EFNA2, NTRK2, DHRS9, FBRS, GIMAP1, TMPRSS11D, CBR4, INPP5K, UQCR11, PATE3, KIF4A, TAF2, PDRG1, CPM, TAFA2, SON,
NFIC, PRAMEF4, PSMF1, PRAMEF9, THUMPD1, ZNF558, RPGR, PTPRJ, CHD7, SLC25A16, ZNF280D, CA12, ATP11AUN, RND1, BCAS1, SIRAL2, ITGAV, IL27, PCDH1, DHX33, ARPC1A, ZNF75D, ADO, TBC1D8, ZFP36,
ALDOB, CD247, CALCOCO2, CATSPERT, SNAP91, HNRNPUL2, RIOK3, FLRT3, ERN1, MAP2K2, UBR3, MMRN2, SPMIP4, ZNF517, MRPL42, GFER, TIGIT, SPPL3, PRR3, DUSP21, SPDYE3, COL19A1, NAIF1, SH2D4B, PHF8,
ZNF362, FCF1, TBL1XR1, HPCAL4, GATAD2A, VNN1, IPO9, NDUFA10, TEX101, MAPK11, ZNF816-ZNF321P, EXOG, LYRM7, LRP1, TATDN3, PCM1, DMC1, PNPLA1, ROBO2, LPCAT2, CD55, SPDYE1, BZW2, NCEH1, SDR42E1,
SPDYE6, PTGS2, HEPH, DYNC1LI2, RPL28, KIF3A, MAP7D3, SLCO2B1, LRTOMT, LINC03042, STRAP, ZNF331, VCAM1, PAQR5, TNFRSF12A, SIK3, NPY1R, LAMC1, GDF10, RHOU, SLC49A4, RAB5C, H2AZ2, GALNT12, CD28,
CABP7, BICRAL, USP46, ARHGEF37

Gene list: hsa-miR-4287
Link: http://www.targetscan.org/cgi-bin/targetscan/vert_70/targetscan.cgi?mirg=hsa-miR-4287
